cellular heat acclimation
Homo sapiens, miEAA, miRPathDB GO Biological process mature

microRNAs (1):
- hsa-miR-34a-5p
